Organism: Homo sapiens
Source: Harmonizome dataset GO Biological Process Annotations 2025
Set type: biological process
Association: gene-biological process associations from curated gene annotations
Measurement: association by literature curation

Genes (7):
BRCA1, CDK5RAP2, KAT2A, KAT2B, RBM14-RBM4, SAXO6, TRIM37

Gene set: negative regulation of centriole replication
Any process that stops, prevents, or reduces the frequency, rate or extent of centriole replication. (Gene Ontology, GO_0046600)
Link: http://amigo.geneontology.org/amigo/term/GO:0046600
